Disease: hereditary spastic paraplegia 45
Species: Drosophila melanogaster
Database: Alliance of Genome Resources disease annotations
Description: A hereditary spastic paraplegia that has material basis in mutation in the NT5C2 gene on chromosome 10q24.
Identifier: DOID:0110797
Synonyms: autosomal recessive spastic paraplegia 45; autosomal recessive spastic paraplegia type 45; autosomal recessive spastic paraplegia type 65; SPG45; SPG65
Parent terms: is a autosomal recessive disease; is a hereditary spastic paraplegia
Evidence codes: IEA electronic annotation

Associated genes (1):
- Nt5b (5' nucleotidase B): implicated via orthology, IEA based on NT5C2 (Hsa)
